hydro-lyase activity
Candida dubliniensis CD36, Gene Ontology annotations

Catalysis of the cleavage of a carbon-oxygen bond by elimination of water.

Identifier: GO:0016836
Parent terms: is a carbon-oxygen lyase activity
Child terms with annotated genes: 3-dehydroquinate dehydratase activity (1); aconitate hydratase activity (1); carbonate dehydratase activity (1); fumarate hydratase activity (1); homoaconitate hydratase activity (1); pseudouridylate synthase activity (1); 4-alpha-hydroxytetrahydrobiopterin dehydratase activity (1); dTDP-glucose 4,6-dehydratase activity (1); (3R)-hydroxyacyl-[acyl-carrier-protein] dehydratase activity (1)
Aspect: molecular function
Evidence codes: IEA electronic annotation

Genes annotated directly (2):
- CD36_62160 (NADHX dehydratase): enables, IEA
- ILV3 (dihydroxy-acid dehydratase): enables, IEA

Further genes annotated to more specific terms (9):
ACO2, CD36_27840, CD36_87760, DQD1, FAS1, FUM12, GAL102, LYS4, PHHB
